Phenotype: increased muscle free fatty acids level
Species: Mus musculus
Database: Mouse Genome Informatics, Mammalian Phenotype annotations of single-gene genotypes
Description: greater than normal muscle concentration of the fatty acids which occur in plasma as a result of lipolysis in adipose tissue or when plasma triacylglycerols are taken into tissues
Identifier: MP:0003249
Synonyms: elevated muscle free fatty acid (FFA); increased muscle free fatty acid level
Parent terms: is a abnormal muscle morphology; is a increased fatty acids level; is a abnormal free fatty acids level

Genes whose perturbation gives this phenotype (1):
- Neu2 (neuraminidase 2): Neu2<em1Kyp>/Neu2<em1Kyp> PMID:35217678
